GAD Gene-Disease Associations
Organism: Homo sapiens
Source: Harmonizome
Gene-disease associations curated from genetic association studies

BRAF (adenocarcinoma; carcinoma, papillary; lymphatic metastasis; thyroid neoplasms; disease cluster belonging to disease group cancer (Genetic Association Database))
ADAM33 (asthma; rhinitis, allergic, perennial; disease cluster belonging to disease group immune (Genetic Association Database))
APC (colorectal polyps; Multiple abnormal growths that arise from the lining of the large intestine (colon or rectum) and protrude into the intestinal lumen. (Human Phenotype Ontology, HP_0200063))
TNF (breast neoplasms; breast neoplasms, male; mammary neoplasms; disease cluster belonging to disease group cancer (Genetic Association Database))
BRCA2 (stomach cancer; ovarian cancer; disease cluster belonging to disease group cancer (Genetic Association Database))
CYP21A2, HLA-B, NR3C1 (adrenal hyperplasia, congenital; congenital adrenal hyperplasia; disease cluster belonging to disease group metabolic (Genetic Association Database))
IL6R (diabetes, type 2; glucose tolerance; obesity; disease cluster belonging to disease group metabolic (Genetic Association Database))
BRCA1, BRCA2 (breast neoplasms; ovarian neoplasms; disease cluster belonging to disease group cancer (Genetic Association Database))
ASIP (melanoma; pigmentation; disease cluster belonging to disease group other (Genetic Association Database))
CETP (cholesterol, ldl; lipoprotein; disease cluster belonging to disease group metabolic (Genetic Association Database))
ACE (diabetes mellitus, insulin-dependent; diabetes mellitus, type 1; hypoglycemia; seizures; disease cluster belonging to disease group immune (Genetic Association Database))
APOE (alzheimer disease; amnesia; atrophy;; disease cluster belonging to disease group neurological (Genetic Association Database))
CYP2E1 (alcoholic phenotypes; disease cluster belonging to disease group chemdependency (Genetic Association Database))
MT-TL1 (deafness; diabetes mellitus, type 1; diabetes mellitus, type 2; mitochondrial diseases; disease cluster belonging to disease group unknown (Genetic Association Database))
LEPR (body mass; leptin; fat mass; disease cluster belonging to disease group metabolic (Genetic Association Database))
PPARG (edema; hypertension; skin diseases; disease cluster belonging to disease group immune (Genetic Association Database))
DRD4 (temperament in early childhood; disease cluster belonging to disease group unknown (Genetic Association Database))
NOS3 (endothelial function; disease cluster belonging to disease group other (Genetic Association Database))
HTR2C (neuronal hyperexcitability; disease cluster belonging to disease group other (Genetic Association Database))
DRD2 (substance withdrawal syndrome; substance-related disorders; disease cluster belonging to disease group chemdependency (Genetic Association Database))
F5 (blood coagulation disorders, inherited; pulmonary embolism; venous thrombosis; disease cluster belonging to disease group hematological (Genetic Association Database))
APOE (alzheimer disease; alzheimer's disease; olfaction disorders; disease cluster belonging to disease group neurological (Genetic Association Database))
TP53 (lymphomas of mucosa-associated lymphoid tissue.; disease cluster belonging to disease group cancer (Genetic Association Database))
XRCC1, XRCC3 (leukemia, myeloid, acute; neoplasms, second primary; disease cluster belonging to disease group cancer (Genetic Association Database))
F2, F5 (hyperhomocysteinemia; intracranial thrombosis; thrombophilia; venous thrombosis; disease cluster belonging to disease group metabolic (Genetic Association Database))
C2 (c2-deficiency gene; disease cluster belonging to disease group hematological (Genetic Association Database))
UCP2 (diabetes, type 2; hypertension; obesity, localized; disease cluster belonging to disease group metabolic (Genetic Association Database))
CAPG, GSTO1 (carotid artery diseases; hyperlipoproteinemia type ii; disease cluster belonging to disease group cardiovascular (Genetic Association Database))
TP53 (carcinoma, squamous cell; mouth neoplasms; papillomavirus infections; disease cluster belonging to disease group cancer (Genetic Association Database))
RUNX2 (cleidocranial dysplasia; An osteochondrodysplasia that has_material_basis_in mutations in the RUNX2 gene which results_in undeveloped or absent located_in clavicle along with delayed closing of fontanels in the located_in skull. (Human Disease Ontology, DOID_13994))
